Atrial septal defect ostium secundum
Homo sapiens, Enrichr library Rare Diseases GeneRIF ARCHS4 Predictions

Set type: genes associated with a disease
Resource: https://www.ncbi.nlm.nih.gov/gene/about-generif

Genes (200):
ZNF106, MTCL2, RP11-1212A22.1, MYOZ2, AC013461.1, CHRM2, TRRAP, MICAL3, SLC27A6, EXOC6B, ABL1, PRPF8, OBSCN, GCN1, SCN5A, ANKRD52, LIMS2, MYL9, ARHGEF17, EDEM1, RAD23B, HUWE1, SVIL, STYXL2, CTNNA3,
ADCY5, MGAT5, SMPX, HSPB2-C11orf52, CLIC4, LAMB2, STRN, TNNC1, PPP1R12B, CTNNA1, HERC2, HNRNPUL1, POPDC2, RP11-415I12.2, GOLGA2P7, HAND2, FAM168B, LDB3, KDM5C, NKX2-5, SPTBN1, MYZAP, POLR2A, DVL3, HCN4,
HSPB7, PKP2, SH3PXD2A, SEC16A, CACNA1C, SAMD4A, PRKACA, MYO18B, PRRC2B, MEF2A, ALPK3, INPPL1, NPPA, HRC, MRAS, POPDC1, SPTAN1, PRSS44P, MACF1, MEGF8, PRRC2A, SMYD1, IPO7, UBR4, NEK7,
MAP4, ZC3H7B, CHRNA1, FHOD3, OGDH, EIF4G1, SMAD3, SRCAP, BLTP2, NUFIP2, DYNC1H1, TRIP12, TRIO, LAMA2, ADCY6, MYL4, SNTA1, ATP2A2, NID2, MYOM1, MYL3, TNNT2, EVC, JPH2, PKD1P1,
CCDC141, WNK1, FHL2, ITGB1BP2, ZFAND3, PALLD, WIZ, RYR2, CDC42BPB, AKT1, SORBS2, TAOK2, MYO18A, LAMC1, SUPT6H, PRSS42P, MYO1C, AFF4, SPHKAP, RBM24, SETD1B, FABP3, TJP1, VPS13D, ACIN1,
RP11-958N24.1, XPO4, NDST1, TNNI1, RAI1, NCOR2, PPP2R3B, TOM1L2, CASQ2, CSRP3, HTT, ARHGAP35, NFE2L1, TCF20, PTPN21, SLC41A1, ATN1, SETD7, KIF13A, SKI, CAV1, TASOR2, TNS1, NEBL, TEAD1,
DAG1, TECRL, PLN, SLC8A1, HDLBP, PDLIM5, LMO7, FAM20B, KANK2, MYBPC3, SLC4A3, SRRM2, MFN2, TTN, ACTN2, XIRP1, MYBPH, MYH6, SLC12A4, NUMA1, MYL7, ALPK2, TNNI3, KIF26B, PRR12,
TBC1D13, MPRIP, GJA3, TRAF7, TRIM55, KIF1C, SMG5, PALM2AKAP2, SYNPO2L, FUBP3, NFIC, TSPAN9, GTF3C1, LARP1, GBF1, PPP1R13B, NOP9, MYOCD, HSPB2, TUBB6, HSPB3, ATP2B4, ANKRD1, MYH7, UNC45B
